Organism: Caenorhabditis elegans
Source: WormEnrichr library KEGG 2019
Set type: genes taking part in a curated pathway

Genes (13):
- T05G5.5 (Dephospho-CoA kinase)
- pnk-4 (4'-phosphopantetheine phosphatase)
- Y44A6D.5 (Branched-chain-amino-acid aminotransferase)
- dpyd-1 (Dihydropyrimidine dehydrogenase)
- Y65B4A.8 (Cytidyltransferase-like domain-containing protein)
- T28H10.1 (L-aminoadipate-semialdehyde dehydrogenase-phosphopantetheinyl transferase)
- bcat-1 (Branched-chain-amino-acid aminotransferase, cytosolic)
- ppcd-1 (Flavoprotein domain-containing protein)
- T04G9.4 (L-aminoadipate-semialdehyde dehydrogenase-phosphopantetheinyl transferase)
- dhp-2 (Dihydropyrimidinase 2)
- dhp-1 (Dihydropyrimidinase 1)
- Y71H2AM.6 (DNA/pantothenate metabolism flavoprotein C-terminal domain-containing protein;Myotubularin phosphatase domain-containing protein)
- upb-1 (Beta-ureidopropionase)

Set: Pantothenate and CoA biosynthesis
